CK1A/CSNK1A1
Homo sapiens, PTMsigDB

Category: kinase substrate sites curated by PhosphoSitePlus

Substrates and sites (60):
- MDM4 (MDM4 regulator of p53): S289
- FOXG1 (forkhead box G1): S19
- CTNNB1 (catenin beta 1): S45
- BHLHE40 (basic helix-loop-helix family member e40): S243
- CTPS2 (CTP synthase 2): S568
- CBX4 (chromobox 4): T437
- ATF1 (activating transcription factor 1): S47; S36; S51; S41; S50
- HSP90AB1 (heat shock protein 90 alpha family class B member 1): S718
- DEPTOR (DEP domain containing MTOR interacting protein): T149; S287; S286; S263; S291
- FOXO1 (forkhead box O1): S322; S325
- RORA (RAR related orphan receptor A): S100
- BACE1 (beta-secretase 1): S498
- MYC (MYC proto-oncogene, bHLH transcription factor): S252; S67
- EIF6 (eukaryotic translation initiation factor 6): S175; S174
- NFATC3 (nuclear factor of activated T cells 3): T204; S211; S215; S207; T210
- KCNIP3 (potassium voltage-gated channel interacting protein 3): S63
- FADD (Fas associated via death domain): S194
- CTNND1 (catenin delta 1): S268; S269
- JADE1 (jade family PHD finger 1): S18; S20
- YBX1 (Y-box binding protein 1): S176
- CDH1 (cadherin 1): S844
- KDM1A (lysine demethylase 1A): S687
- SLC4A1 (solute carrier family 4 member 1 (Diego blood group)): S303; T42
- CARD11 (caspase recruitment domain family member 11): S615
- AGO2 (argonaute RISC catalytic component 2): S831; S834; S828; S824; T830
- YWHAQ (tyrosine 3-monooxygenase/tryptophan 5-monooxygenase activation protein theta): S232
- PHLPP1 (PH domain and leucine rich repeat protein phosphatase 1): S1379; T1363; S1359; S1381
- TARDBP (TAR DNA binding protein): S379; S393; S387; T116; T25; S2; S409; S242; S407; S254; S305; T88; S410; S347; S395; S273; S403; S375; S404; S91; S389; S292; S92; S342; S183; Y4; S369; S377; S350
- CDC25A (cell division cycle 25A): S82; S79
- VHL (von Hippel-Lindau tumor suppressor): S72
- APC (APC regulator of Wnt signaling pathway): S1507; S1510; S1504; S1505
- HNRNPC (heterogeneous nuclear ribonucleoprotein C): S260; S253; S299
- YWHAZ (tyrosine 3-monooxygenase/tryptophan 5-monooxygenase activation protein zeta): T232
- UVRAG (UV radiation resistance associated): S522
- ECE1 (endothelin converting enzyme 1): S36; S34
- GJA1 (gap junction protein alpha 1): S325; S328; S330
- MALT1 (MALT1 paracaspase): S573
- OSBP2 (oxysterol binding protein 2): S762; S766; S768; S763
- IFNAR1 (interferon alpha and beta receptor subunit 1): S535
- CREB1 (cAMP responsive element binding protein 1): S142; S100; S97; S94
- NR3C2 (nuclear receptor subfamily 3 group C member 2): T800; S936
- TUT1 (terminal uridylyl transferase 1, U6 snRNA-specific): S6
- CDK5 (cyclin dependent kinase 5): S159
- TIAM1 (TIAM Rac1 associated GEF 1): S329
- SQSTM1 (sequestosome 1): S349
- HSP90AA1 (heat shock protein 90 alpha family class A member 1): S726; T725
- P0DMV8: T636
- LGALS3 (galectin 3): S12; S6
- LRP6 (LDL receptor related protein 6): S1490; T1493; S1607; T1572
- NFAT5 (nuclear factor of activated T cells 5): S158
- FOXO4 (forkhead box O4): S268; S265
- SNCA (synuclein alpha): S87; S129
- RAPGEF2 (Rap guanine nucleotide exchange factor 2): S1248; S1244
- ERG (ETS transcription factor ERG): S38; S39; S37
- TP53 (tumor protein p53): S37; T18; S20
- PRKN (parkin RBR E3 ubiquitin protein ligase): S378; S101
- RHOB (ras homolog family member B): S185
- RELA (RELA proto-oncogene, NF-kB subunit): S316
- SRPK2 (SRSF protein kinase 2): S497
- ZRANB1 (zinc finger RANBP2-type containing 1): S209; T35
